# pigment granule transport (GO:0051904)

Organism: Danio rerio
Source: FishEnrichr library GO Biological Process 2018
Set type: genes annotated to a Gene Ontology biological process

Genes (29):
- mkks (MKKS centrosomal shuttling protein)
- bbs5 (Bardet-Biedl syndrome 5)
- rab11bb (RAB11B, member RAS oncogene family, b)
- trim32 (tripartite motif containing 32)
- rab11ba (RAB11B, member RAS oncogene family, a)
- ippk (inositol-pentakisphosphate 2-kinase)
- arl6 (ARF like GTPase 6)
- ocrl (OCRL inositol polyphosphate-5-phosphatase)
- inpp5b (inositol polyphosphate-5-phosphatase B)
- bbs7 (Bardet-Biedl syndrome 7)
- bbs1 (Bardet-Biedl syndrome 1)
- inpp5e (inositol polyphosphate-5-phosphatase E)
- ttc8 (tetratricopeptide repeat domain 8)
- ift122 (intraflagellar transport 122 homolog (Chlamydomonas))
- cep131 (centrosomal protein 131)
- rab8a (RAB8A, member RAS oncogene family)
- bbs4 (Bardet-Biedl syndrome 4)
- cdc42 (cell division cycle 42)
- rab27b (RAB27B, member RAS oncogene family)
- rab3ip (RAB3A interacting protein (rabin3))
- bbip1 (BBSome interacting protein 1)
- rab11al (RAB11a, member RAS oncogene family, like)
- exoc5 (exocyst complex component 5)
- rab11a (RAB11a, member RAS oncogene family)
- si:dkey-242e21
- prickle2b (prickle homolog 2b)
- rab27a (RAB27A, member RAS oncogene family)
- cct2 (chaperonin containing TCP1, subunit 2 (beta))
- bbs2 (Bardet-Biedl syndrome 2)
